# HP_ABNORMAL_CIRCULATING_TESTOSTERONE_CONCENTRATION

Organism: Homo sapiens
Source: MSigDB 2026.2.Hs, Human Phenotype Ontology

Abnormal circulating testosterone concentration. An anomalous concentration of testosterone in the blood. []

Members (89):
AKT1, ANOS1, AR, ATG4D, B4GALNT1, BAP1, BMP6, CEP112, CHD7, CPE, CYB5A, CYP11B1, CYP17A1, CYP19A1, DCAF17, DHH, DHX37, DMXL2, DUSP6, EMX2, ESR1, FANCM, FEZF1, FGD1, FGF17,
FGF8, FGFR1, FKBP6, FSHB, FSHR, GATA4, GCNA, GNAS, GNRH1, GNRHR, HFE, HS6ST1, HSD3B2, INSR, KISS1, KISS1R, LEP, LEPR, LGR4, LHB, MAB21L1, MAP3K1, MSH4, NDNF, NF2,
NHLH2, NR0B1, NR2F2, NR3C1, NR5A1, NSMF, PDGFB, PIK3CA, PNPLA6, POLA1, POLR3A, PRKAR1A, PROK2, PROKR2, RBBP7, RBM28, SEMA3A, SLC39A4, SMARCB1, SMARCE1, SMO, SOX9, SPATA22, SPRY4, SRY,
SUFU, SYCE1, TAC3, TACR3, TAF4B, TERT, TRAF7, VAMP7, WDR11, WNT4, WT1, WWOX, ZFPM2, ZMYND15

Exact source: HP:0030087
